LHX4 (LIM homeobox 4)
Homo sapiens, ChEA3 tissue library, skin

Content: genes co-expressed with the factor in samples of this tissue

Co-expressed genes (299):
MRPS18BP2, AC006499.3, BCAR1P2, LA16C-60G3.6, AC006499.6, GNG5B, SLC29A2, CTD-2503O16.3, BMS1P3, RP11-292K15.2, RP11-144O23.22, RP11-1415C14.4, COLGALT2, RPSAP22, BTF3P2, RP11-295B17.6, RP11-386M24.4, HMGB3P9, CSNK1A1P1, ANKRD7, AP000721.4, PEX5L, SHMT1P1, GNPATP, RP11-353H3.1,
AC126365.1, RP11-629P16.1, AC015849.14, KRT8P48, RP11-353N4.5, LBHD1, RP11-684B2.3, ACBD6, SFXN2, TNRC6A, L3MBTL1, DCAF13P2, RP11-8H2.1, PCDHGB9P, KRT18P5, NUMB, PDPR, RP11-124L9.6, ENPP7P1, SPDYE5, LINGO3, GOLGA8O, TMPRSS11CP, ZNF286A, ERP29P1,
RP11-363H12.1, ACCS, RPL17P40, LRP6, GNRHR2P1, HMGN1P4, FSD1, WDR19, ZNF551, TPTE2P6, WDR59, POLR2CP1, RP11-216N14.7, ITIH2, AC006116.22, OR7E5P, NDUFB9P2, SPDYE2, SRGAP1, RP11-9J18.1, TDGP1, PIANP, PDZD9, RP11-348H3.5, AC009963.5,
FUBP1, CEACAMP7, AC006116.14, SETD5, AC080002.1, RPL30P3, NMD3P2, PCDHA10, GJA1P1, RP11-478C6.5, RP11-1415C14.3, PCDHA8, GABRA3, RP11-481K16.2, STAG3L3, SPDYE16, BICD1, PCDHA11, RP11-1042B17.2, ADGRV1, STRA6, UGT3A1, VIL1, NSUN5P1, MROH8,
RP11-228M15.1, SLFNL1, DYNC2H1, TICRR, PPP1R15B, ERCC6L2, TANC2, XX-FW81066F1.2, NBEA, POU2F1, PHB1P13, DUXAP9, BMS1P15, RP11-124L9.2, YJEFN3, DCAF16, PKD1L1, SAMM50P1, SUGP2, CFI, RPL7AP7, PCDHA3, NLRP14, RP11-299H22.3, LRP8,
TRIM39-RPP21, TTC23L, RP11-974F13.5, AC008072.1, PRMT1P1, ZNF608, RAB26, VMP1, PSMA2P2, ALK, DPY19L3, LOXL3, SPMIP2, RP1-102G20.2, ZNF496, HRC, JMJD1C, ZNF814, ZNF609, AC009506.2, PXYLP1, MTAP, WASH5P, LIG3, CHRNA10,
GRAMD1B, RPL32P3, CTD-2554C21.2, TOP3BP1, SPDYE3, TRA2B, RP11-359B20.1, ZNF587, FSIP1, HEMK1, OR51B3P, DNAJC7, SLC9A5, RYR2, RP11-848G14.5, CDC27P2, CCDC14, RP11-646I6.3, SYF2P1, SFSWAP, UQCRC2P1, GOLGA2P11, PHF12, RP11-524L6.2, DMTF1,
FAR2P2, INTS2, CDH12P2, ANAPC1, HERC2P2, KB-67B5.12, AC073091.2, AC007677.2, SCRN3, PES1P1, SLC7A6OS, DNHD1, GULP1, RAB3C, AC124312.1, RP11-275A14.1, RP11-180P8.4, HPN, OR51B2, ADH5P3, KLHDC4, SUCLG2P4, OR51B8P, OR51I1, MYH4,
KMT2A, ZNF207, KNTC1, ZNF730, CEP95, RP5-937E21.8, PMPCAP1, RPL12P20, SLC2A3P4, MYH13, RP11-313M3.1, EZH2, SEC23IP, SRSF1P1, RP11-335E8.1, RP11-601H16.1, KNOP1, RP11-373A6.1, THOC5, BMS1P10, STAG3L5P, OR52D1, ZNF14, NBPF5P, EDRF1,
KB-1562D12.2, ST8SIA3, OR5AW1P, RP11-467M13.3, WDR27, OR10D3, HERC2P9, ZNF595, CTD-2269E23.3, TET1, SUCLA2P2, AKAP8P1, ZNF8, DNAJA1P6, SOCS5P4, RP11-449H3.3, RP11-419C19.1, OR51M1, KIAA1614, CCDC148, OR8D1, RP11-746P2.3, GTF2IP13, CHD6, GS1-600G8.4,
CPAP, ATXN3L, SRSF10, POTEG, RP11-42L13.3, MRE11, RP11-419C19.3, DCDC2B, LUC7L, SULT1C5P, HECW2, ACTR3C, TYRO3P, SNX5, OR8G2P, AC009310.1, TYW5, ACVR2B, IGSF1, PCDHA2, HNRNPRP1, PDE1C, MED15P1, AC000374.1, FAR2P1,
OR51Q1, POTEI, CHD8, RP11-829H16.5, TBX10, RPP40P1, OR51B6, ORC6, INTS6, SLC10A7, ZNF852, RP11-1264N5.1, OR8D2, BAGE2, EIF3FP1, RP11-536C10.10, SPDYE6, TERF1P5, AACSP1, MYSM1, TUBB8P1, RP11-401G5.1, AC104389.31, MORC4
